# endometritis

Organism: Homo sapiens
Source: Rat Genome Database disease ontology annotations
Evidence codes: ISO sequence orthology

An endometrial disease that is characterized by inflammation of the endometrium.

Genes annotated directly (6):
- IL1A (interleukin 1 alpha): ISO PMID:25330821
- CASP9 (caspase 9): treatment, ISO PMID:26920733
- TREM1 (triggering receptor expressed on myeloid cells 1): ameliorates, ISO PMID:31365951
- CASP6 (caspase 6): treatment, ISO PMID:26920733
- CASP7 (caspase 7): treatment, ISO PMID:26920733
- CASP3 (caspase 3): treatment, ISO PMID:26920733

Identifier: DOID:1002
Synonyms: endomyometritis
Parent terms: is a pelvic inflammatory disease; is a endometrial disease; is a uterine disease
